ketone catabolic process
Canis lupus familiaris, Gene Ontology annotations

The chemical reactions and pathways resulting in the breakdown of ketones, a class of organic compounds that contain the carbonyl group, CO, and in which the carbonyl group is bonded only to carbon atoms. The general formula for a ketone is RCOR, where R and R are alkyl or aryl groups.

Identifier: GO:0042182
Synonyms: ketone breakdown; ketone catabolism; ketone degradation
Parent terms: is a ketone metabolic process; is a small molecule catabolic process
Child terms with annotated genes: methylglyoxal catabolic process (4); brexanolone catabolic process (1); quinone catabolic process (1)
Aspect: biological process
Evidence codes: IEA electronic annotation

Genes annotated directly (1):
- BDH1 (3-hydroxybutyrate dehydrogenase 1): involved in, IEA

Further genes annotated to more specific terms (6):
- GATD1 (glutamine amidotransferase class 1 domain containing 1)
- HAGH (hydroxyacylglutathione hydrolase)
- HAGHL (hydroxyacylglutathione hydrolase like)
- HSD17B6 (hydroxysteroid 17-beta dehydrogenase 6)
- NQO2 (N-ribosyldihydronicotinamide:quinone dehydrogenase 2)
- PNKD (PNKD metallo-beta-lactamase domain containing)
